Organism: Homo sapiens
Source: DGIdb

Targets (4):
- AR (androgen receptor): DTC
- DHCR24 (24-dehydrocholesterol reductase): inhibitor; ChEMBL
- GMNN (geminin DNA replication inhibitor): DTC
- PPARD (peroxisome proliferator activated receptor delta): DTC

Compound: TRIPARANOL
